NFYB (nuclear transcription factor Y subunit beta)
Homo sapiens, ChIP-Atlas target genes

Method: ChIP-seq peaks within 5 kb of the transcription start site, averaged over public experiments; at most 1,000 genes are listed

Genes ranked by mean peak score (1000):
FBXO5, RBM27, PRKACA, TMEM183A, SPATC1L, CNOT1, CCNL2, SACK1D, SHKBP1, TRAF2, COQ8A, ZNF775, KAT7, GTF2IRD2B, TUBB4B, TMEM45A, RNF13, DOLPP1, ZBTB32, PITPNM1, FDFT1, WDR97, MAF1, TYK2, ZNF8,
PSPN, ALKBH7, TTC9B, CCNP, PACSIN2, MLKL, GOT1, TEPSIN, NDUFAF8, TOM1, ANP32E, GINS4, YJU2, ZSWIM4, PROSER3, HSPB6, CNPY3, GOLPH3L, WASF2, DAZAP2, SERTAD1, ARHGAP19, STIP1, DNAAF3, TMEM161A,
PRRC2B, CDKN3, GATAD2B, CEP152, SPTLC2, HOMEZ, TMEM160, SOD2, SHC1, CKS1B, EIF4A1, ACAT2, UBN1, GLYR1, RAB11B, ZNF564, CKAP5, UNG, ALKBH2, MTMR12, RFX2, TTBK2, USP16, MRPL4, ANKRD39,
H3-3B, ATP5MC1, RAB3A, HLTF, ZMYM2, SIRT2, NFKBIB, PMF1-BGLAP, PMF1, SLC25A38, ZNF92, WHAMM, FSD2, LCN12, C8G, UNK, PCNX3, MAP3K11, PDK2, TPRN, TMEM203, NDOR1, RNF103-CHMP3, RMND5A, WDR62,
THAP8, GLRX5, UBALD2, PGP, BRICD5, ZNF654, CGGBP1, KIF1B, TOP2A, ASPM, PGD, P4HB, MSH2, HNRNPC, HMG20B, TULP2, NUCB1, CNNM2, KHSRP, TNRC6B, SH3GL1, CHAF1A, RRM2, NUDT2, KIF24,
CCNB1, ELAC2, TCF19, CCHCR1, ZNF143, NARF, GATAD2A, ATP5IF1, PMS2, AIMP2, PAK4, RMI1, HNRNPK, DYNLL1, SPRYD3, HMGCS1, MRPL34, DDA1, NUCB2, MVD, DNM2, H2BC12, H2AC12, ANP32A, PDE6D,
COPS7B, BCAS3, TMEM97, ZNF107, DROSHA, C5orf22, HYCC1, ELOVL5, TXNIP, JPT2, RUMY3, EIF2B2, RFX1, YIF1A, TMEM151A, ZFAND4, MXI1, ZNF138, AGFG2, CENPM, ZFYVE21, XRCC3, DDX39A, TPCN1, DRC10,
SRGAP2, RUMY1, RECQL, GOLT1B, MXD4, PHF5A, ACO2, H2AX, RASSF7, LMNTD2, NFYC, OSBPL2, MCM5, CDC20, RAB4B, MIA, TROAP, ERV3-1-ZNF117, ERV3-1, HMGB2, SRGAP2B, RUMY4, RAB8A, SPSB3, KIF14,
INKA2, SAP30L, ZNF680, DUSP10, LMAN2, IER5L, FCHO1, KDM4B, HSPA5, PPWD1, CENPK, TOM1L2, DRC3, HACL2, MXD3, MYH9, PCLAF, RNF6, WDR81, CIC, PARS2, SARNP, ORMDL2, SRGAP2C, RUMY2,
LAPTM4A, SLC2A8, TMEM60, PHTF2, ZNF273, TSKS, AP2A1, PCNT, C21orf58, H3C15, H3C14, H2AC19, H2AC18, KCNAB2, MYH10, SDF2L1, G3BP1, ZNF101, PTBP1, GOLGB1, PPP2R5A, APOC1, OGDH, ATP13A1, CCDC102A,
SRF, MAMSTR, H2AZ2, BCL2L1, ACAP2, STRIP2, AK2, KMT5C, TMTC4, KMT2E, GART, TXNDC16, GPR137C, WBP1L, FAAP24, CEP89, ZMYM5, MTFR2, TOB1, PER1, LRRC45, CENPX, SFPQ, ZWINT, SEL1L,
SLC35E2B, TCERG1, ANAPC5, SLC35E2A, STXBP5, PANK2, SLC25A42, BAZ1B, MSMO1, ZNF430, SRPRA, TEDC1, CRIP1, THADA, ISOC2, SPC25, MTMR4, GPX4, EIF2AK3, ZNF823, CYTH2, TRIP10, GPR108, EHBP1, ATG9A,
ANKZF1, SLC26A2, MSANTD4, FASN, DLX2, VPS36, CKAP2, MZT1, BORA, UBALD1, TBC1D10B, MYL11, MEGF9, GTF3C5, LBR, ECT2, NOL6, CANX, KANSL2, PRMT1, PODNL1, DCAF15, KLF5, RRBP1, HIBADH,
INTS4, PPP2R5D, DIAPH3, LMLN, DRC9, ING3, FARSA, CALR, STOML2, SLC11A2, SSR3, HNRNPA1, CBX5, AKAP8, DSE, ZNF57, AKTIP, CEP164, FNBP4, HYOU1, H2BC11, H2AC11, KRI1, CDKN2D, AP3M2,
LENG1, LRP8, GLO1, NFE2L1, RHPN1, ZCCHC14, CENPA, FLAD1, CNOT3, IARS1, TSPYL1, HSP90B1, WDR45, HSCB, CHEK2, ZNF687, MANF, ATG9B, ABCB8, ABL1, LSM1, BAG4, FANCF, C22orf39, ZNF774,
RBM15, CALU, TTC9C, HNRNPUL2, TPRG1L, RBM42, NUMB, CDC6, TDRKH, VBP1, STIL, ZBTB5, SFXN3, PDZD7, FRYL, ARL6IP1, PABPN1, NLK, FICD, EXOC4, SFXN5, UGP2, SPAG7, UBE2T, CLTA,
HIGD1A, ACKR2, FAM117A, DCUN1D4, HNRNPL, KMT5A, TSPAN31, AGAP2, TLE3, SLX1B, SLX1A, BOLA2B, BOLA2, CBX8, NRL, DCAF11, ZBTB3, ZNF628, H4C2, H3C2, H2AC4, NEMP1, PSMA5, PSPH, CCT6A,
RUVBL2, GYS1, SKA2, PRR11, PHF1, PNPO, YWHAQ, ROGDI, TSACC, CCT3, SP1, ZNF700, HDGFL2, SP2, STAP2, MPND, HAPSTR1, MTOR, BOLA2-SMG1P6, FBXO8, CEP44, ZNF195, VPS26B, NCAPD3, SETD5,
HGS, ARL16, RAD9A, HEMK1, C3orf18, RAB40B, MORF4L2, OARD1, NFYA, MACO1, RCL1, MAPK9, TANGO2, ARVCF, CKS2, COX6B1, UBE2F, WDCP, PDP2, CHCHD6, SNX11, RSPRY1, PSME3IP1, CREB3L3, C10orf143,
MTHFD2, CTH, SND1, KAT6B, CRY1, LOC101927572, IVD, ALKBH6, HNRNPR, CPT1B, CHKB, MPRIP, MAP4, ARID4A, CRELD2, ALG12, SS18L2, ATXN7L3, PIN1, IMMP1L, ELP4, ENSA, MPHOSPH8, ZNF627, PYCR3,
LRCH4, FBXO24, MPV17L2, KLF6, PPP1R3B, ADAMTSL5, TP53BP1, H1-2, ESCO2, GSK3B, COPZ1, CEP131, ZNF574, ZNF714, THAP9, SEC31A, FYN, MAP1LC3B, FBXO31, IFT27, CENPF, CAMTA1, ZNF672, STT3A, SLC2A6,
ZNF77, TECPR1, MRPL28, IMP3, UBE2C, DCLRE1C, DHTKD1, PTPDC1, ETV5, GRK6, KPNB1, SNRNP25, POLR3K, OPA3, CDK5RAP3, CSNK1G3, TNKS, GID4, ATPAF2, MCCC1, ATP2A1, ARAF, GNAZ, MED30, TIMM50,
SNRPD2, QPCTL, CAT, NUDT18, APOLD1, RBM4, TPD52L2, ABHD16B, ASF1B, ZBTB7B, ZNF526, DEDD2, ANKHD1-EIF4EBP3, ANKHD1, REEP6, PCSK4, SRRM1, KCTD2, ATP5PD, RNF181, KLF10, SESN3, ZNF691, MSH5, CLIC1,
RPLP0, H1-0, GCAT, NADSYN1, DHCR7, ERCC2, FAM110A, CREB3L2, SFN, KDM3A, ING1, MAML1, TMX2, MED19, ID2, SPAG8, HINT2, GET4, PLEKHH3, CCR10, RGS9BP, ANKRD27, CD46, MIIP, ZNF106,
SNAP23, MXD1, SUZ12, DIP2A, ABHD2, SLC25A28, MAP2K3, ARL4A, PPIA, F11R, CCDC61, MFSD12, KATNB1, ZNF669, DNAJB5, ARRDC4, CHKA, PDXP, NPC2, ISCA2, TECR, DNAJB1, KDM4A, MLH1, EPM2AIP1,
CHD8, DYRK1B, LIN52, ALDH6A1, CHD9, RPS6KA5, FOXN2, DGLUCY, CTNNBL1, GIPC1, ONECUT2, SC5D, TTLL5, ERG28, ERAP1, FGF22, WBP1, INO80B, SMG1, SEMA4F, EVI5L, TPX2, RFWD3, ZNF367, RARS2,
ORC3, KIF22, ARFGAP2, SLC26A6, GATA2, HABP4, SANBR, TTLL11, SPC24, PER2, ABTB2, PIF1, CKAP2L, ZNF443, MON1B, KRABD5, ENO1, PYCR1, TICRR, DCAF7, FER, ZNF789, H4C16, H2AJ, RND1,
OS9, UBC, SAMD4B, TOMM40, CHLSN, NDUFV3, SLC4A7, TUSC2, DDT, NFATC2IP, USHBP1, BABAM1, MTRR, FASTKD3, RRP9, PARP3, KIF20A, BRD8, BAHD1, RAB5B, FAR1, NANOS1, SLC39A1, CREB3L4, DCXR,
E2F3, EFNB2, METTL13, SETD3, CCNK, TMEM192, NSDHL, CETN2, MTF1, PRKCSH, ODAD3, GPR84, PHF14, CHCHD2, OSBP, KANSL1, HEXIM2, RNF41, NABP2, UQCC5, NT5DC2, IDI1, PAN2, IL23A, DDTL,
ZNF675, RITA1, DEPDC1B, ZFAND2A, DGCR8, ELF2, CHD2, DDX54, FANCA, RARA, CTPS1, HDAC1, RNF5, AGPAT1, LUC7L2, TK1, ETF1, HERC2, NUCLEOLIN, ZSWIM3, ACOT8, SARS2, MRPS12, ZSWIM1, GINS2,
CCNB2, STK11, ATP5F1E, TFDP2, COQ10B, PRR12, SRSF3, MARK3, RCCD1, TDRD1, CCDC186, KCTD9, CDCA2, DLGAP5, POLR1D, LNX2, PEX2, ATP5F1B, TM7SF2, COX14, CNEP1R1, IFT140, CRAMP1, MOSPD3, C9orf85,
ABHD17B, DBP, RWDD1, CCNF, DHCR24, GTF2IRD2, EEA1, C2orf42, ASL, H3C8, H2BC10, EIF5, TMEM38A, SMIM7, CHD6, ZBTB20, TMEM120A, GPR32, DDX19B, AARS1, SSX2IP, ELMO2, ID1, RBM23, RPL36AL,
MGAT2, MPC1, GET3, ZNF100, HNRNPAB, PDIA6, NCOA2, SWSAP1, MED13, TESK2, TTK, UHRF1, PCMT1, DCTN4, SLC27A1, JUN, OTUD5, CTTNBP2NL, VCP, MCM7, AP4M1, PIK3R3, BRIP1, RNF26, HMGN3,
TMCC2, STAT3, ATF4, MBOAT2, B2M, SIX5, RMI2, RAB40C, PISD, LRRC56, HRAS, ADNP2, UVRAG, PRADC1, CCT7, YJU2B, FAM222B, KANK3, SGO1, TCP1, MRPL18, MTURN, ESPL1, ZNF875, BLM,
PSMD4, EIF3L, ANKRD54, NADK2, RCN2, TYW1B, CD74, H3C12, H2BC17, H2AC17, HSD17B12, MCM3, HMGB1, GGCT, POLM, ZNF688, PAIP2B, FH, MTR, STARD3NL, ZBTB18, RSBN1L, PPP6R3, GRN, BCL2L11,
CETN3, CBLB, SLC39A7, RXRB, RING1, HSD17B8, H3C4, H2BC7, H2AC7, LTN1, RNF4, NAV2, PCYOX1L, MAP3K14, RNF34, DAPK3, ARHGAP33, IFFO1, HIP1, DUSP7, SLC41A1, NUDT19, BPGM, PRPF40A, ARL6IP6,
DERL3, EBAG9, FMC1-LUC7L2, FMC1, RUVBL1, ADRM1, MPZL1, BCAT2, FKBP8, ZNF263, PIP4P1, FUT8, MVK, ACTL6A, PPIP5K1, CKMT1B, SSBP3, PHPT1, MAMDC4, FAM117B, VPS35, H3C3, H2BC3, FMNL3, ZNF124,
TMEM217, TBC1D22B, LENG8, TYW1, SBDS, KDM6B, ZNF441, PI4K2A, ETV4, ABCA7, PEDS1-UBE2V1, PEDS1, ZNF324, SREBF2, BRPF3, PGAP2, YPEL2, ITSN1, CRYZL1, UFD1, CDC45, CKMT1A, H1-5, COQ7, MTHFSD,
TMEM53, ARMH1, PMEL, CDK2, BBS12, SMARCA2, PPM1B, SPCS3, ZNF20, TCF3, EPB41, MED24, PAF1, PLAG1, CHCHD7, GLUL, GZF1, PKP4, CCDC148, PCIF1, INTS11, CPTP, RP2, TP53INP1, TRAPPC6A,
BLOC1S3, ACTR1B, WIPI1, GTPBP6, YPEL1, HES6, UTS2R, PLEKHH2, INSIG1, HINFP, COTL1, ECE1, TSLIG3C, SLC25A25, TAX1BP3, EMC6, E2F7, ZNF513, MCM10, WRN, PURG, NUCKS1, NGDN, SERTAD3, NCAPD2
